RNA polymerase II regulatory region sequence-specific DNA binding (GO:0000977)
Caenorhabditis elegans, WormEnrichr library Coexpression Predicted GO Molecular Function 2018

Set type: genes predicted for the term from their co-expression with genes already linked to it

Genes (133):
pros-1 alg-1 ttyh-1 unc-73 nsy-4 scpl-3 F47G4.4 ceh-48 ceh-30 let-19 mls-2 ugt-57 lit-1 syd-2 unc-5 ldb-1 ceh-34 unc-30 B0198.3 rhgf-2 mig-15 hmg-1.2 plr-1 his-41 grdn-1
mig-2 fox-1 nab-1 let-526 cpd-2 mec-8 pmk-3 unc-115 ceh-37 dep-1 ttx-1 aptf-1 syg-2 madd-2 C17H11.6 gldi-4 cwn-2 exc-9 twf-2 daf-19 rgs-1 ptrn-1 lim-4 daf-3 W03F9.4
T05A7.11 ceh-31 sfrp-1 W05H12.2 pat-9 syd-9 inx-12 lin-39 cwn-1 eya-1 mps-2 rrc-1 hda-11 F14B4.1 rabr-1 lgl-1 jmjd-3.1 sup-12 ric-19 marc-4 T04G9.4 osg-1 epc-1 dpy-27 pha-4
alr-1 mig-10 ces-1 ceh-27 egl-38 bbs-1 cst-1 atf-6 efn-2 rab-28 syd-1 hlh-6 pag-3 sym-2 dma-1 dct-1 dlg-1 ugt-50 dyf-18 dsh-1 aat-3 rga-2 myrf-2 ceh-22 ptp-3
ags-3 sor-1 fax-1 wts-1 egl-46 snf-1 egl-30 ebax-1 cest-17 aqp-2 magi-1 elt-6 nhr-25 lin-17 mig-1 hst-3.2 elt-3 goa-1 ceh-20 unc-86 lgc-20 zfp-1 unc-129 unc-3 atf-2
cfz-2 hbl-1 exc-7 nsy-1 osm-5 bro-1 Y67D8C.9 asd-2
